# hereditary angioedema type 3

Organism: Homo sapiens
Source: GenCC gene-disease validity submissions

Genes (1):
- F12 (coagulation factor XII): definitive (autosomal dominant, ClinGen) PMID:16638441 PMID:17381464; strong (autosomal dominant, Genomics England PanelApp); strong (autosomal dominant, Labcorp Genetics (formerly Invitae)) PMID:17186468 PMID:19474702; supportive (autosomal dominant, Orphanet) PMID:20384613; 2 more

Identifier: MONDO:0012526
